# ZBTB20 (zinc finger and BTB domain containing 20)

Organism: Homo sapiens
Source: ChEA3 tissue library, lung
Content: genes co-expressed with the factor in samples of this tissue

Co-expressed genes (300):
TNRC6B SCYL3 RSKR GUSBP9 GDPGP1 PCNX2 GJD2 BTBD9 CACNA1A CD47 GPM6B TTC39C PPM1N PPARA PARD6B CTD-2299E8.1 AC000367.1 RP11-24B13.2 DNASE1 RAB12 PAN3 RP3-455H14.1 RP11-334E6.2 SLC2A4 RP11-703I16.3
SLC30A7 LRRC4C SSH1 KLHL30 ZNF268 PLCE1 ZNF546 BTBD7P1 SUZ12P1 ZNF652 KLLN SLC17A8 ZNF333 FBXL17 RP4-569D19.5 PRCP ZNF483 HTATSF1P1 OR8B7P ACVR2A STAG2 CYCSP35 ZNF280B TRIM72 FAM184B
RP11-820K3.2 SPATA17 PLEKHA3 DENND4A FAM124A RSRC1 KCNJ3 INTS6 RREB1 AC091493.1 MDM4 LYPD4 LPIN3 ZNF26 LLNLF-187D8.1 GDAP2 LRRC37A NR6A1 ZNF397 SHROOM1 SDC3 DCLRE1C SULT1A1 CT55 SLC4A1
PCDH9 BROX RC3H1 PDE11A SCUBE1 EEF1A1P31 ADNP MOGAT3 SLITRK4 ENPP1 PER2 EFR3B ZC2HC1C PIAS2 ARID3A EMX2 ZNG1E RP5-994D16.11 SLC60A2P1 PLD5 WIPF3 KANK1 DNMT3A DCUN1D3 PHC3
PCDHGA10 SLC26A4 ARIH1 METTL16 AC013470.6 RP11-38O23.4 GPLD1 THAP5 AMER3 BCDIN3D FADS3 AP3B2 RP11-324H7.1 LIN52 U2AF1L4 DPPA4 OR7E126P GCNT4 SHOX DAAM1 RP11-503N18.5 MYO9A ZNF570 HMGN1P14 NHLRC2
SPATA4 RP11-451G4.2 RP11-480O10.2 ME2 STARD9 SFI1 NOG KAT7 TRIM41 LMO3 RPS14P4 MIX23 DPP6 PRRT2 TRIM38 ACVR2B MARVELD3 USF1 STXBP4 PRRG3 KXD1 MIA2 SYNE1 COMP FILIP1
SLC41A2 DR1 CCNL1 MTHFD2P1 BRWD1 RP11-154D6.2 GBP1P1 SLITRK1 HNRNPA1P54 ZNF320 FAM76A MEMO1 GPATCH2 TRIM59 BAP1 CNKSR2 RP11-123C21.2 CACNA1D RP11-113I24.1 ZSCAN4 PPM1K NKX3-1 CDKL1 APOOL TNFRSF13C
RAB2B RPS6KA6 ZSWIM1 RP11-484L7.1 BAZ2B RRN3P3 RP11-93O17.2 PDGFA TULP4 NEK8 ZNF66 RNF122 ARID1B PPIL6 ARHGAP44 LMOD3 AC136352.2 PCDHB1 KIAA1210 HOOK3 FAM234B CADPS ZDHHC15 GPR83 RAD52
RBM22P2 MYADML SLC35F1 ANK3 VPS13C RNF152 COMMD4 PIGX LRRC19 FMR1 TOX4 PGBD4 RP11-124L9.1 AC006509.7 RBFOX3 CCNC SMG1P1 RP1-34L19.1 OR7E55P NTNG1 IL5RA NPIPB4 FGF12 EYA1 NOX4
OSBPL6 MDGA2 RP11-566K19.11 ZNF891 GRIN2A FLVCR1 GPR35 ATRX CTD-2547E10.3 MTND5P27 PATJ FAM120A2P VPS13D FAM110B SLC25A48 GOLGA6L17P RP11-462H3.2 MIXL1 SYT14 SEC63P2 CNR2 FBXL20 UBTFL11 MYOG ZNF70
MAST4 MCOLN3 MYH7B PLAG1 FOXP2 VRK3 SERAC1 RUFY2 CEBPZOS PTEN ZNF578 ZNF969P SMG1P4 SLC3A1 TIMM50 PRAMEF17 GRM3 BPNT1 RP11-1023L17.1 ADH6 C10orf67 SP9 ZNF836 UBTFL9 SNAPC3
KMT2C GPM6A RP11-428P16.2 PPP1R12B UBN2 ANKRD13D RPL12P40 RP11-532L16.1 CELF4 ARHGEF12 RP11-44M6.3 CH17-39B16.5 LPP BLTP1 GPR85 NPAS3 NAALADL2 ACSF3 ABCA6 CLIP1 MAFF ZNF100 HERC1 ZNF527 LRAT
